KCND1 (Homo sapiens): relations recorded in MSigDB transcription factor motif sets

KCND1 has its expression controlled by CUX1; EBF2; ELF2; ETS1; GATA1; GTF3A; JUN; MAFG; MAZ; NFE2L1; NFE2L2; NHLH1; NKX2-1; OR5I1; SP1; TCF3; VDR; ZEB1; ZIC1.